phosphatidylcholine intramembrane carrier activity
Rattus norvegicus, Gene Ontology annotations

Enables the transport of phosphatidylcholine from a region of a membrane to a different region on the same membrane.

Identifier: GO:0008525
Parent terms: is a intramembrane lipid carrier activity
Child terms with annotated genes: phosphatidylcholine floppase activity (9); phosphatidylcholine flippase activity (6)
Aspect: molecular function
Evidence codes: IBA biological aspect of ancestor; IDA direct assay; IEA electronic annotation; ISO sequence orthology; ISS sequence or structural similarity; TAS traceable author statement

Genes annotated directly (6):
- Pctp (phosphatidylcholine transfer protein): enables, TAS PMID:10415339; ISS; IBA; IEA; 1 more
- Pitpna (phosphatidylinositol transfer protein, alpha): enables, IDA PMID:16274224; IBA; IEA; ISO
- Pitpnb (phosphatidylinositol transfer protein, beta): enables, IDA PMID:16274224; IBA; IEA; ISO
- Pitpnm1 (phosphatidylinositol transfer protein, membrane-associated 1): enables, IBA
- Pitpnm2 (phosphatidylinositol transfer protein, membrane-associated 2): enables, IBA
- Pltp (phospholipid transfer protein): enables, ISO

Shown not to apply (1):
- Pitpnc1 (phosphatidylinositol transfer protein, cytoplasmic 1): enables, ISO

Further genes annotated to more specific terms (12):
Abcb1b, Abcb1a, Abcb4, Atp10b, Abcg1, Atp8b5, Abca3, Abca7, Atp8b1, Atp10a, Atp8b2, Abca1
